# GO0005096 gtpase activator activity

Organism: Rattus norvegicus
Source: miEAA, miRWalk GO mature

microRNAs (3):
- rno-miR-132-3p
- rno-miR-212-3p
- rno-miR-335
